Gene list: U5 snRNA 3'-end processing (GO:0034476)
Species: Saccharomyces cerevisiae
Database: YeastEnrichr library GO Biological Process 2018
Set type: genes annotated to a Gene Ontology biological process

Genes (11):
- LRP1 (Lrp1p)
- MTR4 (ATP-dependent RNA helicase MTR4)
- REX2 (Rex2p)
- REX3 (RNA exonuclease)
- RNH70 (Rnh70p)
- RNT1 (ribonuclease III)
- RRP42 (exosome non-catalytic core subunit RRP42)
- RRP43 (exosome non-catalytic core subunit RRP43)
- RRP45 (exosome non-catalytic core subunit RRP45)
- RRP6 (exosome nuclease subunit RRP6)
- SKI6 (exosome non-catalytic core subunit SKI6)
